GO term: peptidyl-dipeptidase activity
Species: Rattus norvegicus
Database: Gene Ontology annotations
Description: Catalysis of the release of C-terminal dipeptides from a polypeptide chain.
Identifier: GO:0008241
Parent terms: is a exopeptidase activity
Aspect: molecular function
Evidence codes: IBA biological aspect of ancestor; IDA direct assay; IEA electronic annotation; ISO sequence orthology; ISS sequence or structural similarity

Genes annotated directly (3):
- Ace3 (angiotensin I converting enzyme (peptidyl-dipeptidase A) 3): enables, IEA; IBA
- Ace2 (angiotensin converting enzyme 2): enables, IEA; ISO
- Ace (angiotensin I converting enzyme): enables, IDA (has input Penk; has output Penk; part of enkephalin processing) PMID:20487892; IDA PMID:8292044; IEA; ISS; 2 more
